GO term: negative regulation of T cell apoptotic process
Species: Gallus gallus
Database: Gene Ontology annotations
Description: Any process that stops, prevents, or reduces the frequency, rate or extent of T cell death by apoptotic process.
Identifier: GO:0070233
Synonyms: down regulation of T cell apoptosis; down-regulation of T cell apoptosis; downregulation of T cell apoptosis; negative regulation of programmed cell death of T cells by apoptosis; negative regulation of T lymphocyte apoptosis; negative regulation of T-cell apoptosis
Parent terms: is a negative regulation of lymphocyte apoptotic process; is a regulation of T cell apoptotic process
Regulates: negatively regulates T cell apoptotic process
Child terms with annotated genes: negative regulation of activation-induced cell death of T cells (3); negative regulation of thymocyte apoptotic process (1); negative regulation of activated CD8-positive, alpha-beta T cell apoptotic process (1)
Aspect: biological process
Evidence codes: IEA electronic annotation

Genes annotated directly (1):
- PRKCQ (protein kinase C theta): involved in, IEA

Further genes annotated to more specific terms (5):
FADD, ARG2, A0A8V0YP46, TSC22D4, BMP4
